# ES1

Organism: Homo sapiens
Source: Harmonizome dataset GDSC Cell Line Gene Expression Profiles
Set type: cell line
Association: gene-cell line associations by differential expression of gene across cell lines
Measurement: gene expression by microarray

High expression (243):
YPEL5, KRT12, RCOR1, HEATR1, NAA15, CALM1, SIRT1, CNIH1, PGGT1B, TIMM9, EEF1E1, DDX46, PSMD14, EGF, TCF12, TNFAIP6, DDX21, DNAJC12, JAK1, COL21A1, METTL3, MTMR6, MRPS18C, SLC12A5, DLG2,
AP4S1, DUSP12, MRPL24, KMO, NEMF, DKK2, RNF141, NRDC, CD1D, PCYT1B, ALDH7A1, SMPD1, DYNC1I2, AGL, JAKMIP2, SORD, MYO10, PSMA6, CER1, RPAIN, STMN4, TIMM10, AHSG, GAR1, ATP1A1,
PIH1D1, PTPN13, FLJ20712, ADSL, DIAPH3, NOC3L, PDSS1, ZC3H13, PRMT5, FDX1, CALCB, TPRKB, TIMM8A, DCLRE1A, TPSAB1, AKAP7, AZI2, SPG11, PIGH, ADGRG2, PTGER3, SH2B3, CPB2, CHRNA9, SLC25A21,
DYNC2H1, ZDHHC3, CDC37, SUPT16H, LDB2, FLRT2, ANAPC1, ELOC, GDAP1, NDST4, CDC40, MPDU1, GART, NPY5R, SLCO5A1, PPP1R1A, NMI, GRP, FH, ACTN2, CCK, GNA14, CAPRIN1, SOX3, UBA2,
ZNF550, IRS2, PAPOLA, SYCP1, LRIG1, MTHFD2, IPO5, PIWIL2, PPP3CA, ABHD6, WDR12, CEACAM6, NPY1R, GJA10, POLR3C, FKBP3, HOXD13, WWOX, GMPR2, PCDH8, DDX50, ADRA1D, POU3F1, LIN7A, IARS1,
CDH12, RDX, HINT1, EIF3K, BMP3, CEACAM21, SAR1A, NUP107, CSTF3, CDKL2, TMED10, GTPBP4, TEX10, MTHFD1, ILF2, STAMBP, SHTN1, CEP76, CYP26B1, GAS1, UTP11, MAN2A1, RAD51C, USO1, G3BP2,
RUVBL2, HNRNPH3, ZWILCH, SH3GL3, CARD8, CNIH4, H2AC6, COCH, TMEM70, SEH1L, FAT4, ISCA1, NGDN, NCKAP1L, AHCY, SPAG6, SYT1, NOS1, EIF1B, FRZB, CHN2, CRBN, ATXN10, ASGR1, COPS4,
MAPT, GPR88, PDE1A, EGR2, STRAP, GP9, SERBP1, PRKCB, APEX1, TRPC4, ENPP1, PSMB5, CARHSP1, KIF5B, GPHN, MAK16, NXPE4, HSPH1, COL19A1, ETF1, LARS1, RPRD1A, ADRB3, IPO7, PMS1,
CFHR5, MMP9, TRA2B, ATIC, ABCE1, SDHC, TRMT13, FCGRT, AASDHPPT, CCNH, MAFB, NR0B1, PCDH11Y, ATP5F1A, NPTXR, FOCAD, IRS1, CAMK1G, KDSR, GRK5, PTH1R, APOC3, ID2, RPUSD2, GTF2A2,
PDCD2, FGF13, DAP3, FZD4, WASF1, PDCD11, RPE, PCSK2, SALL2, TNS1, CA7, RORB, LHFPL6, SLIT2, VRK1, RGL1, C6, PEX7

Low expression (200):
OSBPL2, KIAA0513, OGFR, IL10RB, SPG7, PHLPP2, TNFRSF11B, RNF19B, VPS4A, HAO2, CYLD, FLCN, VAC14, BCAN, SLC35D2, TNNI2, RAB36, IRAK4, MTOR, ARL2BP, PSME3IP1, PITPNM1, FTO, HLCS, CPQ,
WDR59, SLC9A1, KCTD9, ENOSF1, GOLGA2, TEX264, LONP2, MAN2C1, ZBTB7A, CIAPIN1, CC2D1A, DOK3, CYP2D6, KIAA0894, NLK, FLRT3, NPFF, LGALS9, ARAP1, EPB41L1, TPRA1, MCPH1, EML3, CENPT, CDK10,
SPAG4, TBC1D9B, ZDHHC7, CROCC, BMP1, INHBA, PTGS1, NFAT5, RHOF, ZER1, PDIA4, PARVB, AMFR, LPP, SIPA1L3, NEB, ALAD, ZNF304, CREB3L2, ARFGEF2, POLH, POLG, ARSA, ZNF395, DTX2,
WWP2, NFATC3, INSIG1, TONSL, CLCA1, P4HB, PDE5A, SAMD9, TMEM62, ATXN2L, KIAA0319L, CD93, CDHR2, ROGDI, PDLIM2, PREB, ATP8B1, MYOZ2, EDC4, MLLT1, GUK1, DNAI4, CES2, PLAU, ZMYND8,
BCL7B, INHA, SLC39A14, WIPI2, PACS1, VPREB3, ZNF528, ADGRG1, GRID2, IQSEC1, ACTB, CUEDC1, SLC8B1, RUBCN, HS1BP3, PIP4K2A, BICD1, JAK3, DNAJC15, LRRC23, KIF3B, GAD1, ORAI2, FDFT1, AGER,
RRBP1, POF1B, EXTL3, ADGRF5, RBL2, MYL6, LRP5L, ATOSB, ATP6V0D1, CDK2AP2, ZNF574, N4BP1, TMSB10, PLEKHA5, UBA7, SLC7A6, GGA3, CYB5B, TNIP1, ACAA1, DHX38, DEXI, CYP1A2, VASH2, MAPK8,
GNPTAB, ATP6V1F, MKRN1, TRIM14, CYLC1, MBD2, UBL4A, YWHAZ, CCL27, PPY, GCNT2, TRADD, CAMK2G, GCNT1, AQP1, EDN3, TOMM34, FHL2, SMURF1, FHIP2B, TBC1D13, COPG1, ZNF408, CROT, VASP,
TRIM46, ACOT8, PDXK, RASAL1, MAST4, ADAM8, IFNAR2, DFFB, MLEC, MBTD1, AQP6, ZNF675, RAB4B, CHRNB1, PHKG2, GTF3C1, RBBP5, CTNNA2, ARF5, ARHGEF18, KLK13, EIF4G1, DDX23, DLGAP4, CDC42
